Organism: Homo sapiens
Source: ChEA3 tissue library, osteoblast
Content: genes co-expressed with the factor in samples of this tissue

Co-expressed genes (300):
USP37, RAD51D, SLC35D4, FANCC, FHIP1A, ACSBG1, FERRY3, UTP20, RBBP5, COX18, PRKAR2A, ACTR3B, LRRC4, VTI1A, ZNF681, CC2D2B, MTAP, GAN, XYLB, ZPR1, PARN, CCDC150P1, CEP120, LRRC58, SRBD1,
ALMS1, LRATD1, CHST6, CDKAL1, MMS22L, ZNF669, TMED8, DEPDC5, TPM3P9, ZNF562, LIN54, GNL3L, MCPH1, ZNF829, RP11-598P20.3, FOXP1, KLHL8, TRAF3IP3, CHP2, IL21R, BRCA2, HOMER2, HDLBP, MID1IP1, FAM181B,
BCL2, RP11-974F13.5, AFG1L, RIF1, ZNF124, TNRC18P1, LCLAT1, PAFAH1B2, SMAD1, SND1, FANCE, TMX2P1, GDI2, ERVFRD-1, ZNF93, QNG1, KITLG, ZNF75BP, TATDN2P2, RP11-270F18.2, NCALD, SNRPCP19, DBR1, CCDC171, FOXN2,
GNAI3, ZBTB3, HTR7, TCF3P1, CA13, RP11-124L9.1, GPC6, ARHGAP15, HAUS2, BRI3BP, ZNF823, ZNF813, TAS2R13, RP11-768G7.1, EFCAB3, MSH3, ZBTB24, CAP2P1, RP11-301G23.1, CXCR3, RP5-1063M23.3, PRORY, ANKUB1, POU5F1P4, HBS1L,
ZNF407, AFG2A, LILRB3, TMEM33, SLA, KALRN, INSL6, LARGE1, PCDHGB8P, RALGAPA1P1, ASAH2B, PRKAR1AP1, KRT75, CCDC7, RP11-39E3.5, NANOGP5, ZNF678, SMAD2, USP31, NBPF25P, CHD1, ORC5, RP11-1415C14.3, TUBB3, TLN2,
AARS1, MTMR4, GRPEL2, RNF34, SNTG2, PRDX3P4, ZNF43, CTC-527H23.1, ONECUT3, XRCC2, SUMO2P8, RP11-102M11.1, PSMD10P1, TMPRSS2, OSBPL6, USP3, ALG10, CNTLN, BEND3, ZNF675, PLA2G7, CYP4A22, MBNL3, MCCD1, INSYN2A,
AMD1, RP11-144O23.22, VNN3P, CIAO2AP1, GPR137C, FANCF, RP11-100G15.12, BLID, DR1, RP11-1415C14.4, NUTM2G, RPSAP6, DIS3L2, FEM1A, NOL9, SLC16A7, RP11-98J23.1, TTL, PCDHGB9P, MGA, RP11-1023L17.2, ZNF324B, RP11-214J9.1, GSTCD, RP11-320P11.1,
ZNF644, AC019070.1, FOCAD, MAPK6P3, ZNF730, ABL2, RPN1, LIG3, HMGB1P23, SMG1P4, MAD1L1, RP11-82O19.2, LINC02693, RP11-9J18.1, RP11-15B24.5, NCR3LG1, PEX26, AP3B2, SLC1A6, MPPED2, EFCAB12, RPL18P10, POU5F1P5, DIP2C-AS1, RAB5CP1,
HTRA4, ANKRD36BP2, GLUD1, TAS2R20, CRACR2A, TTC16, ZNF788P, RBL1, TLK2, MEGF11, SANBR, KIAA0825, SLC25A32, ALG10B, ZNF826P, EIF1AD, ZNF121, RP11-1264N5.1, OR7E13P, STAG1, BACH2, RP1-168P16.3, N4BP2, AC079807.3, PTPN14,
POMK, ERFE, RP11-467I20.4, RP11-384L8.2, ADAT1, PRR4, RP11-182I10.2, RPS2P44, ZFAT, RP11-455G16.1, SRFBP1, BMPR1B, RP11-124L9.2, TNPO3, CYB5R4, RP11-613M10.8, CTD-2017C7.3, RP11-646I6.3, ERVW-1, RP11-193I22.2, RP11-631M6.3, TBC1D31, DELEC1, ZFP64, OPA1,
GAPDHP54, FAM227B, RP11-445J14.1, FBXO15, MRPS21P7, ZNF268, KLF3P1, NDUFB9P1, ZNF724, NBAS, CTD-2015H6.2, EEF2K, RP11-486G15.1, TAS2R31, CASP8AP2, RBBP8, GUF1, RP11-451F14.1, SERPINA10, TAS2R50, FAM78B, STK31, MAPK9, ADGRG2, ZNF595,
SENP1, RCL1, FGF13, FYB2, DNM1P51, ANAPC1, AC016549.1, LRRC37A15P, KCNV1, RP11-1J11.1, CD5L, C21orf91, ABRAXAS1, RP11-530N7.2, ZNF200, LSAMP, STXBP4, ADAM32, ZNF252P, NUP50, PUS7L, KRT18P57, ACTG1P10, AP000925.2, KRT18P12

Transcription factor: ZNF486 (zinc finger protein 486)
